EGF (Homo sapiens): relations recorded in MSigDB transcription factor motif sets

EGF has its expression controlled by HSF1; HSF2; NKX2-1; RELA; STAT1; STAT4; STAT6; TCF3; ZEB1.